Organism: Rattus norvegicus
Source: TransmiR v3, literature

Activated microRNAs (1):
- rno-mir-29a: H9C2, ChIP, Luciferase reporter assay; PMID 33600051

Transcription factor: Nfe2l2 (NFE2 like bZIP transcription factor 2)
